Anterior olfactory nucleus, external part
Mus musculus (genes given as human orthologs), Harmonizome dataset Allen Brain Atlas Adult Mouse Brain Tissue Gene Expression Profiles

Set type: tissue
Association: gene-tissue associations by differential expression of gene across tissues
Measurement: gene expression by in situ hybridization

Genes (1643):
TEX35, DRD3, KNG1, SASH3, GAPT, LYPD5, INS, CNTLN, CCDC57, KRT6B, DEPDC1B, IPO13, ZFP62, CRB1, SLC16A8, CIMIP4, AURKC, PRCP, TCF15, PLIN1, HEPACAM2, CENPE, DCLRE1C, LOC102723899, SYCE3,
HNRNPR, TNNT2, INHBA, LCN6, KDELR2, LDHC, TLR2, EHF, PBK, CETN1, GNRH1, DOCK8, TRAPPC3L, BTBD7, FSTL5, DCLRE1A, GUCY2F, BMP2K, CIB1, SMYD1, SRD5A1, IL1A, SLC6A19, RNF212, GP6,
SLF2, CCDC116, SOX9, CHIC2, LPAR6, NPHP1, PTBP2, GNA14, BRPF3, CD70, KLK9, TRIML1, LCLAT1, ZNF286A, ROBO2, GTF2A1, SLC22A14, RINT1, RAB5IF, ZBTB41, DPEP2, ZSCAN12, TRPA1, MYORG, GRAMD2A,
PPM1E, GRK4, DEPDC1, KBTBD12, VSIG1, PNMA5, ACAD10, C1orf162, ABCA12, MCM3AP, HTR7, SENP8, BUD13, CD2, PI4K2B, TRIM40, MKRN2OS, TLR1, PUS3, MGME1, NEU4, FABP6, UQCRQ, TXNDC17, STXBP6,
TNF, SNTG2, SLC16A5, ZNF148, FGF4, C4orf36, FGF16, OXGR1, BST1, PRRX1, PNPLA1, TMEM52, CYP27B1, ITGA1, POLR1F, ACOT4, GORAB, INCA1, USP12, FPR2, FBXL14, TFPI2, PEBP4, LRRC30, ATAD2,
CIDEA, TPP2, KIRREL2, GALNTL6, BOLA1, CPA5, TBC1D21, FSCN3, SMIM7, MFSD2B, BCDIN3D, SLFN12L, SYMPK, KYAT1, PHF6, VWC2L, BHMT2, SLC22A16, IFT140, ZNF558, CPA4, C1orf52, MS4A13, ZDHHC13, RAB11A,
SNAPC5, VAMP5, TTN, TBPL1, AP3S1, SLC9A9, DLGAP4, ITIH1, SLC10A6, TMC2, DFFB, LYG2, KLHL31, SNAI3, EGLN3, IL20RB, OR7A17, YES1, FLVCR1, TADA2A, ACOT9, F2RL3, HDDC2, TEPSIN, BAMBI,
TGM6, MS4A2, LARP7, CRPPA, CCDC121, ACP3, SEPHS1, SIPA1L1, TNNI3K, SCUBE2, LSM11, ARB2A, TCP11L2, TMEM81, LCN2, SLC17A5, VPS50, USF3, CLCN1, DUOXA2, AP4E1, MEIS2, RHOF, PHF21A, SLC16A3,
ATP12A, PRIM1, LRR1, CPB2, RAD51C, TOP1, TNPO1, SHC4, CDCA2, NAV1, INTS2, TAS2R13, NDUFAF8, TMEM181, FIRRM, SMARCA4, HNMT, TBC1D23, NEIL1, MAP3K1, SPIC, STEAP3, ACTL7A, CCDC154, CCNA1,
NMB, GSDMA, ERAS, NUP107, CACNA1D, GNG4, CDCA8, ACSM4, TCF23, NCF2, KCNF1, ASB7, RRAGA, DPP4, PLEK, AQP7, EHD2, OXTR, VWDE, DCX, SAG, ZMYND11, PDE6B, CHRNA10, ARSI,
DPY19L1, ATP10B, ZNF205, KLF3, KLF11, ZNRF1, FGF12, ZKSCAN5, SLC16A12, SIM2, CFAP300, NBEAL2, NDST4, FIGLA, TMA7, CHD3, DTD2, KIF11, MED22, CYP8B1, C1QTNF7, ALG8, CIC, USP24, KLHL14,
PRR16, OTOA, OTOS, CIAO2A, ZNF471, ZP3, TNFSF8, SIRT1, ADRA1A, SPNS3, GARIN5B, CDIN1, OXSM, NAALAD2, DCLK2, LIN54, KIF26A, ITGAV, OTX1, MARS2, SNAPC2, CSNK2A1, MEI4, PUSL1, TRIP13,
SFPQ, ZNF569, SULT2B1, PNLIPRP1, ADTRP, RAB3D, TMEM253, SARNP, ZNF778, MAMDC2, VWA2, ADGRB1, PCDHB11, IGFBP1, RORC, VIPR2, GLTPD2, PPP1R3B, ASB12, ACVR2B, OOSP2, SPAG11B, PSAPL1, CHCHD5, MAP4K1,
NRROS, TMEM234, YDJC, FABP4, PLP2, PCDHB5, SMARCAD1, IZUMO1R, PTGR1, WNK4, TET1, EYA3, ELL3, CASP16P, SYT1, WIZ, SREBF1, CR2, TSHZ1, UPP2, PAX4, HPS6, DLL1, TTPAL, METAP1D,
IGSF3, CD19, PCBP3, C8A, BPTF, RALGPS1, FAM229B, PROKR2, GDF2, QRICH2, SPMIP9, DESI2, DNHD1, NANOS1, A3GALT2, PCDHA10, SLC34A2, TMCO6, PTGES, H2BC4, SEC14L3, ADAMTS7, RSBN1, CD164L2, CHSY1,
SH2B2, SEC22A, RBM44, MAP2K2, CABP2, SNX24, SSPN, MATN3, ABCB11, BLOC1S3, ANKFN1, KCNV1, LRFN3, LRRC55, LAMA3, PBX3, SYNPR, SRD5A2, DYNLT2B, ACSS3, ZSWIM9, SLMAP, ACSF3, GCNT1, SLC30A2,
TMEM170A, H1-3, JAK1, EFNA4, OR13J1, GPRC5B, BLM, ZMIZ2, CDC6, ARHGEF16, CES5A, CDC42SE1, TMEM221, NEK8, OR52B2, YBX1, KRTAP15-1, SEMA4B, SLC12A1, NET1, DLX1, YTHDC1, CACNG2, NDRG3, TGFBR2,
SNX9, OSMR, PNRC1, PPP1R26, MCM7, OR1M1, KIAA0513, SIX2, UBP1, MRPL57, NECTIN1, TAFA3, HNRNPH1, DLX3, DNASE1L2, SCGB3A2, TRIM45, LUC7L3, NLRC5, NDNF, FAAP100, PDE6H, OR4D6, ASB10, TSPAN12,
CHMP6, NOTO, BPIFA1, LAS1L, KRT40, HUS1B, TMEM107, NXPE4, MDH1B, CD22, IL36B, CDHR1, NUBPL, OIP5, CACTIN, RAB19, H2AC25, KMT5C, SMIM20, CDK13, CDO1, SLC35F5, LGR6, XRN1, FANCI,
POLB, NIBAN1, HACD2, PLAU, OR2V2, PACSIN2, TM7SF2, PIK3C2A, GPBAR1, PRDM1, NME8, CYP2F1, STKLD1, FAM135A, NCOR1, DMRT1, GADL1, TCF7L1, ANKRD23, C9orf43, RPS27L, CAPN6, COMMD10, ZNF407, IKBKG,
NLRP10, COL4A4, SPMIP8, SPG11, TNMD, SLCO2B1, RUNX1T1, SCAMP2, NHLRC2, RASA2, GLYCTK, RETN, CYP4F2, TUBD1, CLDN4, FAM174C, PPFIBP1, NAALADL1, ANKEF1, DPP6, EVI2B, ANTXR1, GATA2, CD177, GAL3ST2,
NUP54, DUOX1, FLVCR2, ACOT1, DLX4, PCDHGA12, RRP36, TNFSF4, HSPBAP1, SCNM1, PRP4K, VRK1, AQR, SRGAP3, OR1I1, CD300LF, FAM89A, FANCB, H2BC17, PCDHA3, TNFSF15, GP1BA, C1QTNF9B, TRAFD1, RAC2,
MAB21L3, KIF2B, STAT5B, OPCML, GRXCR1, DPPA2, CDC42EP1, GATB, TLR7, AK9, TBL1XR1, HIRIP3, ADCY8, PTPRH, NCAPG2, CCDC33, ARFIP1, TMEM236, SLC35G6, DNAJC5G, INPPL1, MARVELD2, PATE2, BIRC7, NPFFR2,
WDR48, KDM3A, SLC30A1, C16orf96, PCDHA9, KCNB2, YBEY, RAPSN, TLCD3A, CHCHD7, CIMIP5, SRSF2, PAN3, ANGPTL1, HEMGN, DOLPP1, ZSCAN5B, PTN, SLX9, AKAP8L, REM2, CD40LG, TNXB, TGFBR3, AOC3,
MRPL41, NTRK2, ZDHHC19, SORCS2, S100G, ATP6V1G3, SP8, USP43, CD248, USF2, PPIL4, KLRB1, SRR, PSMB11, EID2B, PIGG, MMP19, SPTY2D1, SOX4, CLEC10A, PCDHB1, METTL24, SLC2A12, GAREM1, CNOT9,
AFG2A, PAOX, ZNF668, PPP1R3C, SHKBP1, NQO2, GIGYF1, B3GAT1, PRSS16, KCNU1, MXD1, SYNGAP1, CCDC106, PIP4K2A, PGLYRP3, FBXL5, C11orf96, DHRS9, IREB2, ETFBKMT, ABCC9, CXorf65, PSTPIP1, MGMT, IL6,
RRM2B, NTN3, TSPEAR, RNF133, CCDC80, FMN2, OR6B1, CACNG5, KIAA0040, CIMIP6, CDT1, ZFP36L2, RNF223, ZNF202, ZFP82, GTF2E2, DMRTA1, KANK3, MTR, FAM91A1, COMMD3-BMI1, AMZ1, RHOU, ZCCHC24, MAP6D1,
EOMES, CRABP1, KLHL27, ITGA6, SLC11A1, NUP93, ENTPD8, COMMD9, TMCO5A, FOS, SYT10, FAM163B, FAM171B, CXCL17, NOCT, MYBPHL, BRMS1, HCN3, NRIP3, CDK6, PRSS23, SIGLEC1, GRB2, HPSE2, KRT82,
SPATA22, SALL3, CACNA2D4, ANKRD29, OR10A2, SEC14L2, SMIM8, PAK6, OR10Q1, SPMIP5, TRIM6, MCL1, ZNF513, TMPRSS15, PYCR1, MYRF, CPNE8, CCDC88A, NIPAL2, CASP8AP2, FAM20C, PTPN21, CERS3, NEK9, ANKRD10,
RASL11B, CYP20A1, CCDC9B, TFF3, UGT2A1, GCDH, ZFYVE21, GNGT1, GEN1, EXOC3L4, PCDHB2, PLPPR5, SH3BP4, MORN5, MTAP, KCNK9, TNIP3, BBS1, HOXC12, OR10C1, TOMM40, ATXN3, KRT7, FAM184A, INTS3,
USP6NL, PCDHB3, OTOP1, CDH17, TMEM231, ACKR2, MYCBP, LYRM1, CYTIP, CSN3, METTL5, SNX18, DOK7, EML5, DUSP14, KIF2A, PALM3, DNAJB5, RBM5, KLF1, PM20D2, GPR132, FREM2, NUP133, BPIFB6,
UGT2B17, UMOD, UNG, CASP14, PLBD1, PPP4R1, PAX1, DLC1, BUB1B, NPHS1, RNF146, UBN1, STK11IP, DNMT1, CASC3, CLCA2, SFRP4, CFAP90, RIPK1, SLC12A6, SCUBE1, RBM17, SLC25A21, SI, PIK3AP1,
LTBR, CKLF, XPO5, ADAM20, NABP1, TSN, POLD3, LGSN, CYP3A7, SWSAP1, TRIM60, SRRM4, GABRR1, AIPL1, RAD17, HSF5, PROCR, CFAP69, ATM, CTNND2, CHST4, PCLO, CACNA1S, DTX3, TOPBP1,
CEP89, B9D2, CDH1, TNFRSF8, ATP10A, TMEM202, CMKLR1, PTP4A1, HOMER2, PKD2, TSPAN7, ADGRG1, DCLK1, MMP3, DEPTOR, ODAD3, TIGD5, VAMP7, LRRC4C, ZNF583, SARS2, USP27X, HAS1, METTL2A, HOXC8,
TKTL1, H2AJ, RASSF9, CCDC17, COLEC10, PHKA1, SOCS5, LLPH, DLGAP1, CDH10, RAP2A, PLAA, CRISP1, SPACA1, KCTD19, COL24A1, TXK, ATP6V0D2, SCRT2, SPICE1, LRRC26, TERB2, IL1RN, KCNH3, FBXL7,
PRPSAP1, SIK2, CAMSAP2, CIMAP1C, KDM6B, UPF3B, HEXD, ABT1, HMGCLL1, CMTM2, VCL, TLR8, TRIM36, COQ3, CRYBG1, ABL2, NFXL1, PKP1, NFATC2, GATC, KCNK6, GPRC5A, PTGER2, PTX4, GAD1,
SLC75A1, SH3TC1, DPF1, COMMD1, PCDHGA11, PPEF1, MBD4, TEX264, PHF14, PIRT, USP51, NTM, PRMT6, ENDOU, ELP1, CACNG4, NFKBIB, DHX29, IFITM5, TMEM151A, KBTBD7, CFAP58, EXOSC2, FNDC7, OVCH2,
RAB23, RELB, CLIC1, SLFNL1, C6orf120, SP7, CCKAR, GANC, OR6K2, STARD6, GRAMD1B, CHST9, ARHGAP45, SLC35E2B, FAM47A, PRCC, CRTAC1, HAS2, CD2BP2, UXT, RNF169, TERF1, SEBOX, ALAS2, FITM1,
OR8D4, KLF4, POLR1H, ATRX, TANGO6, CDHR2, C9orf40, HK3, PCDHB15, ALKBH1, CENPO, SLC25A27, FAM120C, ACR, RNASEL, GPANK1, ZBTB5, CPNE4, ROM1, LCN8, ANKRD1, SOST, CD3D, SMAP1, PCDHGA1,
ZNF511, ASPDH, LGR5, MKNK2, FBXO4, RENBP, BPIFA2, TMEM179B, PLAT, PGM5, RRP9, TMEM91, HMBS, CPA6, TAB2, TRIM33, HGS, LRRC8B, GRIA3, PCDH20, SLC27A1, KLHL30, NAV2, HNRNPA2B1, BOLL,
LY6G5C, PFKL, PCDHA7, SOS2, FASTKD3, PPM1J, PIGX, TMOD4, NDST3, FXN, TSLIG3B, SIRT4, DCTN3, GALNT7, PER1, CNGA1, SAMD3, GKN2, MMS19, DACT1, KRT39, TP53I13, SIAH2, SHC1, TSTD2,
HDAC5, OR10V1, GSX1, MAEL, TIAM1, VSIG2, TGIF2, PDSS2, CCNT2, GK5, PDE4DIP, FERD3L, SON, TNFRSF10A, CCDC122, SLC12A9, DCAF17, IFFO1, PTDSS2, SYVN1, CENPC, RASEF, MACROH2A2, RIC1, BCL2L13,
STK10, OR10S1, GSTM1, TMEM273, CRHR1, KY, DPF2, ARID1B, MED20, MYO1A, LEP, BARD1, PAX2, WWC1, LIG4, C11orf91, GOLGA4, MAPKAP1, CEP295, TIPIN, EPO, APOLD1, RSL24D1, FTSJ1, ZNF146,
DNAJC24, TP63, TRAPPC2L, DSCAML1, ZBTB38, SAFB2, RAB3B, SYT6, DISP3, BCL2A1, TRIM38, CHST6, TAS2R31, TIMP2, PRSS37, ADAD2, DLGAP2, RIOX2, ROBO4, NINJ2, FOSL1, EGFL6, TTC8, POLR3D, SERINC5,
MAGEB18, ZNF507, C1orf185, PLA2G4F, WNT8A, C1QTNF4, MTRFR, XRCC3, PUM1, VPS9D1, ARHGDIB, KDM4C, TREM2, MAGI2, TRAPPC6A, SFTPA1, RNF7, LRATD1, UQCR10, ZNF560, HAT1, TMEM71, IQCF1, GPR35, ASXL3,
XKR4, RTN4, INAVA, CD5L, SERTAD4, ST6GALNAC3, XYLB, CDC42EP3, SMC4, DLX2, POGK, LIPH, SIAH1, MMP21, GPR141, TTLL6, CCDC134, NIBAN2, PIK3R1, HOXB1, HLTF, STRA13, PRSS27, THBD, ANKLE2,
DDX28, CSDC2, KLHL38, EFCAB6, LRP5, TRMT13, LMCD1, NEU2, TCFL5, INVS, WDR25, CELF2, ABHD16B, CBX3, RXFP4, RRAS, GLT1D1, PCED1A, XPA, TERF2, OTOP2, RPL7L1, SMARCAL1, FGFR4, LCP2,
SELPLG, NEUROD2, FNBP4, SLC51B, CHRM4, SNRNP40, SSUH2, RGMB, ART1, RPL5, SPATA46, SHMT2, CDKN1A, HTR2B, FCAMR, GPHB5, ADAMTS19, RAPGEF6, SOX6, ABR, CCL13, PLEKHA2, MCRS1, ZNF3, CRX,
B3GNT3, CXADR, IGF2BP2, SLC35D1, ZNF800, DRAP1, TAS2R10, ZNF22, OSR2, CYP1A2, ADAMTS9, PATL1, FURIN, GPR174, SLCO4C1, LYPLAL1, UNK, LALBA, PCDHGA9, FABP1, NCKAP5, GFER, KIRREL1, EPPIN, SMG8,
NCOA4, BCL6, EXTL1, FILIP1, SERPINA5, MAZ, FYB1, TRAF3, GPR180, NUDT5, FBXO7, DENND5B, VWA3B, PTEN, INSYN2A, EFCAB5, ANAPC11, DYNC1H1, H3C15, CRY1, DTYMK, TSLIG3A, MED9, TPGS1, C17orf67,
SCAF11, IL27RA, SAPCD2, KHDC4, CNN3, DDR2, ABCC6, KMT2C, DUSP2, NCF4, CIP2A, FBXL8, ADGRF2P, CTNNAL1, GLIS2, PLPP5, TPR, ZBTB21, CPLX4, ADGRE1, DLGAP3, NKAPL, TREM1, CDK11A, ITLN1,
CHMP2B, UHRF2, CISD3, RAB3GAP2, INSYN1, RSPH6A, COX7A1, PNMT, HS1BP3, HEMK1, SYCP2, DCDC2, NOBOX, WDR46, NLRP3, SEMA3G, MPP2, NCBP3, CHRNA3, PIGA, HEY2, GLIPR2, NMT2, PIK3R3, CDON,
RHOBTB3, ERI1, FZD10, GMEB1, FAT3, C11orf86, FBRSL1, SP6, SEC24C, CLEC6A, STK38L, SERTAD3, CCL25, KISS1, FBXL6, AVIL, ATP2B3, MED13, AFF1, ERC2, SEMA3A, TENM4, WIPI1, AKAP13, CHRND,
MAP3K10, CRIP1, NTNG2, ARHGEF26, GRIP2, PEX5, DSG1, NCCRP1, PPP2R1A, CD300LD, NEDD1, MAPK12, FMOD, IFT54, LCN10, NR1I2, PCDHAC2, AHSG, IL22RA1, TRA2A, ARK2N, STXBP3, SMAD9, DUSP23, ABCC8,
ADAM21, BACH2, PI16, HARS2, FILIP1L, RASA1, DMAC2L, FSTL4, GLI1, PARP3, CRLS1, MACROD2, RBM3, CXXC1, TMEM62, CLMP, CDH26, SCGN, MAML3, TREX1, MZT2A, C1QTNF12, HYAL3, ZNF496, GADD45G,
TNFRSF18, AMBP, DRC5, ADAM2, ESYT3, ANGPTL4, APC, GLOD5, ZSWIM8, GLDC, LOC100507656, GPR50, TENT5D, ALDH9A1, HOXA10, EFCC1, BEND7, UBTD2, HERC4, ATP2B4, PDZD8, FAM219B, LARS1, GAL3ST1, DCAF12L2,
HPGDS, REC114, VSTM2B, MARS1, REPS2, PHC1, MMP20, GOLGA1, NUP35, MKRN1, PRRT4, KCNK18, TM7SF3, SUMO2, MED23, HYCC1, PHC2, ADAP1, RADIL, PGLS, GSE1, ACACA, ZFTA, LEO1, OR2T6,
LRIF1, GOLGA7B, TBC1D4, CTSE, GOLGA7, PLD1, CFL1, SKIC3, ARIH2, SPIN1, DCAKD, SLC4A1, CCDC27, SH3RF1, PIERCE2, TANC2, TTLL4, NUDT22, PRIMPOL, CHD5, ZNF654, FKBP15, SUCLG2, TRPM1, AOAH,
TRMO, ZNF488, GPR61, EGFLAM, LSM14A, UBE2M, POLA1, EVA1A, DNAH11, NRARP, CLDN8, MMP25, PRND, IL21R, BCL11A, SMAD4, ZSCAN21, SEC14L1, PITPNM3, GPSM1, MYO1G, STK40, SLC26A5, EHHADH, HOXA6,
FFAR4, FDXACB1, CLEC12B, ELF3, DHH, RUFY4, EEF1AKMT2, SESTD1, IRF2BPL, NRG4, MAPKAPK5, SP3, TWNK, STOML2, CTNND1, PRKCSH, ZFP1, OPRD1, CEP57L1, BCL2L12, NASP, CHMP1B, CASP9, ADAM33, LHFPL6,
PIAS2, PPP1R1A, INO80, RELN, TAS2R40, CPN1, AIMP1, RPS13, SUGP2, SP2, NUDCD2, MTREX, ARHGEF2, NFATC1, NAIF1, SAMD4B, CDK17, NUDT7, LBR, IRF4, BPIFB4, ZDHHC8, SNW1, GZMH, FBXO47,
TOMM40L, IBTK, UBASH3B, HTRA1, SLC38A9, BRME1, DDN, CD37, TMUB1, GATAD2B, MCPH1, SIGLEC10, NFKBID, MCMDC2, SH3BGRL3, USB1, SLC38A11, GATA4, STX19, NOX3, CCDC157, PTPDC1, FXYD5, GATA1, HNF4G,
EFEMP1, MCM5, BRCC3, NHLH1, ZNF235, LGR4, CCNT1, MVD, PDIA2, RP1L1, NUMA1, SEMA3D, LOC152586, P2RY1, NR2F1, PSMD8, CERS4, UBL5, FAM90A1, ATP1B1, CDC42SE2, ZNF598, EDN2, NEUROD4, AASDHPPT,
TXLNB, SLC12A4, EPN2, HOXB8, SYT7, CNOT4, RIBC2, UGT2B7, PHF8, SKI, MDFIC, TSSK2, SBF2, TLL2, CCDC175, EPC1, USP30, GYPC, ABRA, ZNF638, ZDHHC24, SLAIN2, ADAMTS5, MCM2, DPH2,
SALL1, MAB21L4, GDPD5, PIGB, CEACAM19, TRIM8, RASL12, NAT8B, FAM78B, MTFP1, SIRPB1, BMP1, IL40, CSTF2T, PLEKHM3, SLC25A20, SAP30L, HBEGF, AURKB, HOXC13, TERB1, FAM180A, RNPEPL1, ARL14, UBD,
KRT36, TRMT9B, NCDN, TM4SF4, AZIN1, DNAL1, PPIC, HFM1, TNS4, NGDN, PNPLA5, NNMT, AMN, DLX6, SMC3, STX2, FAM167A, ENPP1
